PMC8519939-41525 2021 248 MOESM5 ESM.xlsx-STK33 SKM UP-Ensemble Gene ID STK33
Homo sapiens, Enrichr library Rummagene kinases

Study: PMC8519939
Set type: gene sets mined from supplementary tables of open-access papers
Resource: https://rummagene.com/

Genes (249):
ACSL6, ACTA2, ADAM28, ADM, ADORA3, AFF4, AMMECR1, AMN1, ANXA1, APPL2, ARHGAP42, ARID5B, ARL5B, ARRDC3, ASB2, ASPH, ATRX, BBS12, BCL2A1, BCL3, BCLAF3, BMF, BTBD7, BTG2, C5AR1,
CALHM2, CCL4, CCL4L1, CCL4L2, CCN3, CD101, CD36, CD53, CD86, CD9, CDC37L1, CDKN1A, CDKN1C, CEP19, CFL2, CLDN1, CMTM1, CMTM3, CPEB2, CPEB4, CREB5, CREBRF, CRK, CTSK, CYBB,
CYBRD1, CYTH4, DAAM1, DNAAF4, DNAJB4, DNAJC15, DPY19L4, DUSP1, DUSP5, DUSP8, DYNC2LI1, DYNLT5, EGR1, EMP3, EPB41L5, ERMAP, ERRFI1, ETV1, EVI5, FABP4, FAM131A, FAM177A1, FAM20C, FCAMR, FCHO2,
FCHSD1, FGD4, FGL2, FGR, FNBP1L, FOS, GBP1, GBP2, GBP3, GDPD1, GLIPR1, GNG11, GPR132, GPR135, GPR137B, GPR137C, GPR183, GPR34, GPR65, H2AC4, H2AC8, H2BC11, H2BC5, H3C13, H3C14,
H3C15, H3C2, HBEGF, HECW2, HINT3, HMOX1, IL10RA, IL15, IL1A, IL1B, IRF1, IRF9, ITGB8, JUNB, KCNJ2, KITLG, KLF6, KLHL28, KMO, LCOR, LFNG, LGALS1, LMBRD2, LPAR6, LPXN,
LRRC37A, LRRC37A2, LRRC37A3, LRRC37B, LY96, MAFB, MAP2, MATCAP2, MFAP3, MFAP3L, MIDN, MILR1, MNDA, MNS1, MORN2, MPEG1, MPPED2, MSS51, MXD1, MYBPH, NAMPT, NBEAL1, NCF2, NECAP1, NFKBIA,
NFKBIZ, NFXL1, NINJ2, NLRC4, NMNAT1, OLIG1, OLR1, OSBPL11, P2RY14, PALLD, PHLDA1, PID1, PKIB, PLAU, PLCXD2, PLK2, PLXNB2, PPCS, PPP1R17, PTPRM, PTPRO, PYHIN1, RAB7B, RASGRP3, RCBTB2,
RESF1, RGCC, RGS1, RGS2, RHOB, RHOC, RIT1, RND3, RNF141, RNF19A, RNF19B, RTN1, SAMD8, SANBR, SERAC1, SETBP1, SGK1, SH2B3, SIPA1L2, SKIL, SLC12A6, SLC38A6, SLC67A2, SLC7A11, SMIM14,
SNX16, SOWAHC, SQSTM1, STAM2, STOX2, STX12, STX6, SUCNR1, SULF2, SYCP2, SYNJ2BP, TBC1D8, TFEC, TFPI, TFPI2, TGFB1I1, THAP1, THBD, TK2, TLR1, TLR6, TMEM107, TMEM71, TMOD2, TMTC3,
TNF, TNFAIP2, TNFRSF11B, TNFRSF21, TP53INP1, TP53INP2, TRIB1, TRIM23, TRIP11, TTLL7, TWF1, TYROBP, UBE2W, UNK, UNKL, UPP1, VSIG4, VSIR, WDR19, ZBTB6, ZCCHC14, ZFP36, ZNF407, ZNF880
